PD230985
Homo sapiens, Probes & Drugs

Targets (7):
- MAPT (microtubule associated protein tau): biochemical pActivity 4.7
- FTL (ferritin light chain): biochemical pActivity 4.45
- TSHR (thyroid stimulating hormone receptor): biochemical pActivity 4.4
- RCE1 (Ras converting CAAX endopeptidase 1): biochemical pActivity 4.58
- HSD17B10 (hydroxysteroid 17-beta dehydrogenase 10): biochemical pActivity 4.6
- ALDH1A1 (aldehyde dehydrogenase 1 family member A1): biochemical pActivity 6.1
- GAA (alpha glucosidase): biochemical pActivity 4.25
